carbohydrate kinase activity
Mus musculus, Gene Ontology annotations

Catalysis of the transfer of a phosphate group, usually from ATP, to a carbohydrate substrate molecule.

Identifier: GO:0019200
Parent terms: is a kinase activity
Child terms with annotated genes: galactokinase activity (2); hexokinase activity (5); ketohexokinase activity (1); ribokinase activity (1); D-xylulokinase activity (1); phosphofructokinase activity (7); N-acylmannosamine kinase activity (2); D-ribulokinase activity (1); N-acetylgalactosamine kinase activity (1); N-acetylglucosamine kinase activity (1)
Aspect: molecular function
Evidence codes: IBA biological aspect of ancestor; IDA direct assay; IEA electronic annotation

Genes annotated directly (1):
- Pomk (protein-O-mannose kinase): enables, IDA (has input Dag1) PMID:23929950; IDA (part of protein O-linked glycosylation; occurs in endoplasmic reticulum membrane) PMID:23929950; IEA; IBA

Further genes annotated to more specific terms (20):
Pfkfb4, Gck, Rbks, Hk2, Hk1, Galk1, Pfkfb2, Pfkl, Galk2, Hkdc1, Pfkp, Pfkfb3, Nagk, Gne, Xylb, Pfkfb1, Pfkm, Khk, Hk3, Fggy
